Organism: Homo sapiens
Source: Gene Ontology annotations
Aspect: biological process
Evidence codes: IEA electronic annotation; IMP mutant phenotype; ISS sequence or structural similarity

Genes annotated directly (4):
- DLL1 (delta like canonical Notch ligand 1): involved in, ISS; IEA
- CDX1 (caudal type homeobox 1): involved in, ISS; IEA
- CDX2 (caudal type homeobox 2): involved in, ISS; IEA
- LFNG (LFNG O-fucosylpeptide 3-beta-N-acetylglucosaminyltransferase): involved in, IMP PMID:19061953

GO term: regulation of somitogenesis
Any process that modulates the frequency, rate or extent of somitogenesis.
Identifier: GO:0014807
Parent terms: is a regulation of anatomical structure morphogenesis; is a regulation of multicellular organismal process
Regulates: regulates somitogenesis
